ZNF570 (zinc finger protein 570)
Homo sapiens, ChEA3, GTEx co-expression library

Content: the 300 genes whose expression follows the factor's most closely across GTEx samples

Co-expressed genes (300):
ZNF829, FANCM, ZNF573, POLK, ERCC4, ZNF677, SUV39H2, MKRN2, USP37, KIAA0586, THUMPD3, ZNF891, JRKL, ZNF565, HAUS6, ZNF569, TFAM, C3orf38, ANKRD61, C18orf54, POLR2D, TRMT5, CDKL3, ZNF567, TIPIN,
KLHL11, SFR1, C10orf88, RBM27, AGBL3, MED7, GSTCD, KIAA1586, AFG1L, C4orf46, FIP1L1, RNF139, ESCO1, IPO5, KATNA1, TLK2, CENPL, USP1, CEP57L1, S1PR2, DNAJC21, RAD51D, G2E3, EXOC5, SETD9,
ZNF555, CAPRIN1, TBCCD1, TMA16, ZFP91, YBX1, MSL3B, WDR53, GMPS, HARBI1, DDHD1, CATSPER2P1, ANKAR, ZRANB3, ACTR8, PSMG1, PACRGL, TMF1, HCFC2, LRR1, PMS1, CEP76, NKAPL, POLR3C, PSMC3IP,
ASXL2, RPL26L1, GTF2H1, MEX3C, TRIP12, ADO, IFT70A, VCF1, RPP38, ZNF35, EXOSC9, TMEM202-AS1, DBF4, CCDC18, DHX57, TPP2, HYLS1, RTTN, KPNB1, GEMIN6, CWC27, DIS3, EFCAB11, GPR135, CPSF3,
ADAT1, C4orf36, ADAM21, POLH, CCDC138, LYAR, MOCS3, AUNIP, SGO2, DCAF10, NUP155, LEKR1, ZNF597, MIEF1, FSIP1, ATP23, FBXO43, ZNF790, TFDP2, ZNF563, PCM1, CCDC121, ZNF546, ZWILCH, KIF15,
SDAD1P1, ZNF264, ST7-OT4, TOPORS, CDCA2, SNAPC1, ENTPD1-AS1, TSSK4, SENP8, MTNAP1, LINC02175, ALKBH3-AS1, ST7L, C12orf60, CUL1, DYNLT2, LRRIQ3, CEP350, AK6, SPESP1, TBP, DRG1, CDKN3, ZNF84, DIAPH3,
KIF18A, COIL, MED1, LINC00662, CFAP97, ZSCAN20, BRAP, ESF1, ZBTB20, CCT2, PJVK, KIF2C, LINC00703, DDX20, CCDC77, SYNJ2BP, ITPRIPL1, BRIP1, TAF5, UBTD2, KCNV2, CCDC59, IFT56, ZNF766, WASHC3,
SENP1, DYRK3, ZKSCAN2, C11orf65, CCDC91, GLRX2, TMPO-AS1, ZNF614, BBX, ZPR1, CCDC89, CCDC7, ATAD1, GIGYF2, AKR1E2, LZIC, LINC00452, ZC3H14, RASSF8, NEK2, MALINC1, ZKSCAN5, KPNA2, XRRA1, ERCC8,
ZNF280C, ACTRT3, STARD13-AS, NECTIN3, PBK, ATP6V1E2, SPMIP4, DCAF1, TH2LCRR, SPATA3-AS1, ADNP-AS1, ZNF85, HSF2BP, ZNF473, CCDC126, FAM114A2, TPR, ZFAND4, POLR1B, DNAJC14, YEATS4, C2orf42, ZNF730, ALMS1, SPATA24,
ZBTB32, IFT74, NUP35, VIRMA, RAD17, MFF, JMJD1C-AS1, RNF32, C19orf44, IAH1, ZSWIM2, ZNF578, SPATA9, PIPSL, ANAPC10, CUL2, PLK4, FAM194C, DCUN1D1, NEDD1, PRKAR2A-AS1, YBEY, PP2D1, RNF138, USP25,
NUP98, GEMIN2, PHOSPHO2, KIF2A, DYRK4, EXOSC3, GTF2A2, INTS7, PKD2L2, RB1-DT, AHCTF1, AKNAD1, PTPMT1, SPATA25, BAG5, CDC25C, ZNF583, DSCR9, IGF2BP1, ERVW-1, TBX18-AS1, KLHL20, CETN3, C8orf88, ADAM32,
PGBD4, CATSPERT, CEP152, LYRM4-AS1, TTLL5, SBNO1, ZBED8L, MORC2, NDUFV2-AS1, TPTE2, CCT7, ZNF624, SPA17, NUDCD1, ELOA2, POT1, PDZD8, KDM4D, METTL14, KIZ-AS1, TEX56P, CDC25A, CCDC192, FAM220A, UBR7
